Transcription factor: FOSL1 (FOS like 1, AP-1 transcription factor subunit)
Species: Homo sapiens
Database: ChEA3 tissue library, other lower GI
Content: genes co-expressed with the factor in samples of this tissue

Co-expressed genes (300):
NFATC1, HAS1, EGR2, EGR3, CCN1, JDP2, MAS1LP1, TNFRSF12A, NTSR1, CSF1, FGF16, HSPB8, PRELP, BDKRB1, FAM43A, RPL6P5, NR4A3, FILIP1L, MYADM, ARHGAP23, CMA1, RCAN1, SPOCD1, ARHGAP24, SERPINE1,
PPP1R18, RTP5, DKK3, KLHL29, PLXNB3, SQSTM1, TGFB1, PCDHGA12, BGN, SSC5D, NPTX1, SGCE, OR2B11, GALR2, PRNP, TIMP2, STC2, LMNA, RP11-361F15.5, LDLR, IL20, CTIF, CDKN1A, RNF122, AXL,
KDM6B, ANGPTL2, GARS1, LOX, TNFAIP6, RP11-402P6.13, RPL21P133, MEF2D, PLEKHG4, FHL2, SYPL2, RTL3, NTM, WWC3, MMP2, CPNE7, CACNA1H, MARCHF4, LOXL2, ULBP2, HTR1B, SLC7A11, ITGA11, EHD3, RFX8,
CITED2, RP11-310H4.6, FSCN1, HS3ST3A1, EMP1, EHD2, PLBD2, CAVIN1, MRC2, GPRC5A, MMP14, EBF2, TNXB, SLC1A5, CAV1, DRAM1, INSYN2B, TRIB3, C10orf90, ITPRIP, GJA3, RP11-730A19.9, GAS7, FAM180A, SRPX2,
CXCL2, SEMA7A, GRIN2D, TP53I11, WNT9A, NIPAL4, BMERB1, ALDH1L2, RBPMS2, PIP5K1C, F2R, FGFR1, CTSG, VAX2, THBS2, CTHRC1, HCN2, PCDHGB7, RUSC2, AHNAK2, RP11-64B16.2, FADS2, RND3, VAT1L, LATS2,
ITGB5, TGFBI, BDKRB2, AC000078.5, KDELR3, GDF1, SOD3, KRT34, GABRA5, NETO1, ASAP1, F2RL2, PDGFRB, GAL3ST2, PCDHGA4, EPAS1, TRAM2, CD276, FBXL7, KLF2, MAP4K4, ATF4, PLAU, ROBO3, SPOCK1,
CALD1, AFAP1, CYB5R3, YARS1, OR1F2P, TFE3, LTBP2, SLC35B2, PTHLH, CEMIP, PRDM12, GPNMB, PI16, MAFG, PYGB, RHOB, RPSAP39, ZYX, SLC39A13, TBC1D20, GORASP2, VASN, ATOSB, COLGALT1, RAB3B,
PXDN, MAGOH3P, UBE2I, MAP1LC3B, KCTD10, SPMAP2L, TNXA, FAM124A, PPM1AP1, KRTAP1-5, TPP1, RP11-100G15.7, MAP7D1, HSPB6, CERCAM, KRT79, CCN2, RHBDF1, SULF1, OLFML2A, SLC12A4, PDCD1LG2, ATP8B2, SH2D5, RAB11FIP5,
CNNM1, SH2B3, ABCC1, PCDHGA11, RP11-109L13.1, SCD, TPSAB1, ANTXR1, PCDHGA3, DLGAP4, NAV1, QSOX1, C14orf132, YAP1P1, SLC41A1, DNAJB5, PLPPR2, BOC, AC004057.1, RP11-460N20.3, ARHGEF2, SLC6A9, S1PR3, COL6A2, KIAA0930,
LAMA1, MFAP4, ZNF469, CYP2F2P, IGFBP4, MMP19, APCDD1L, MAGEB2, ZMAT3, WIZ, CLMP, FBLN5, CAPZB, SERINC4, BAG3, ZFP36L1, RPS26P15, RP11-195F19.29, PCDHGB5, EVC, SOX1, PDE4B, GPC1, FAM131C, GPR176,
GOLGA6B, CSMD2, ERFE, LIMK1, ST6GALNAC4P1, SLC16A2, SH3PXD2B, EDA2R, NT5E, PACS1, PPRC1, CES1P2, RP11-1212A22.8, DUSP7, COMMD7, RP11-295K3.1, ABHD4, ECE1, FTL, DUSP10, ABLIM3, XAGE1B, XAGE1A, IGHV3OR16-10, MRAS,
SHC1, CACNG7, HTRA1, DBN1, NUAK1, CBARP, RP11-438L7.3, SPANXA1, SPANXA2, POFUT2, AHRR, SLC43A3, GPR17, MSANTD3, FOLR3, SPMAP2, IGHV3OR16-8, GS1-184P14.2, EXT1, PLXNA1, CRTAP, SZRD1, PODN, PLAT, LAMP1
